# ubiquitin

Organism: Saccharomyces cerevisiae
Source: YeastEnrichr library Pfam Domains 2019
Set type: genes whose proteins contain a domain or belong to a family

Genes (9):
- DSK2 (ubiquitin domain-containing protein DSK2)
- HUB1 (ubiquitin-like protein HUB1)
- MDY2 (Mdy2p)
- RAD23 (Rad23p)
- RPL40A (ubiquitin-60S ribosomal protein eL40 RPL40A fusion protein)
- RPL40B (ubiquitin-60S ribosomal protein eL40 RPL40B fusion protein)
- RPS31 (ubiquitin-40S ribosomal protein eS31 RPS31 fusion protein)
- RUB1 (NEDD8 family protein RUB1)
- UBI4 (ubiquitin)
